# MPT_INCREASED_OVARY_TUMOR_INCIDENCE

Organism: Mus musculus
Source: MSigDB 2026.2.Mm, tumour phenotype ontology

greater than the expected number of neoplams in the ovary occurring in a specific population in a given time period

Members (27):
Atad5, Atm, Bap1, Ccdc80, Cdk5rap2, Cdkn1b, Cul9, Dclre1a, Fancf, Foxo3, Fshr, Helq, Htatip2, Inha, Lats1, Mcm8, Mcm9, Men1, Msh5, Pcsk6, Rint1, Sav1, Smad4, Sptbn1, Tom1l2,
Trim37, Trp53

Exact source: MP:0008000
